Organism: Xenopus laevis
Source: Alliance of Genome Resources disease annotations
Evidence codes: IEA electronic annotation

Associated genes (1):
- ptf1a.L (pancreas associated transcription factor 1a L homeolog): implicated via orthology, IEA based on PTF1A (Hsa)

Disease: pancreatic agenesis 2
A pancreatic agenesis that has material basis in homozygous or compound heterozygous mutation in a distal enhancer of the PTF1A gene on chromosome 10p12.
Identifier: DOID:0060988
Synonyms: PAGEN2; PANCREATIC HYPOPLASIA, CONGENITAL 2
Parent terms: is a autosomal recessive disease; is a pancreatic agenesis
